Organism: Homo sapiens
Source: Harmonizome dataset PFOCR Pathway Figure Associations 2023
Set type: pathway

Genes (7):
- IFNG (interferon gamma)
- MUC4 (mucin 4, cell surface associated)
- SKI (SKI proto-oncogene)
- SMAD3 (SMAD family member 3)
- SMAD4 (SMAD family member 4)
- STAT1 (signal transducer and activator of transcription 1)
- STAT6 (signal transducer and activator of transcription 6)

Gene list: PMC2835492__F4
Regulation of MUC4 expression (Pathway Figure Optical Character Recognition, )
Study: PMC2835492
Link: https://pfocr.wikipathways.org/figures/PMC2835492__F4.html
